PMC2825767__F1
Homo sapiens, Harmonizome dataset PFOCR Pathway Figure Associations 2024

Adrenal insulin signaling and glucose transport gene expression is overexpressed in the chromogranin A (Chga) knockout mouse (Pathway Figure Optical Character Recognition, )

Study: PMC2825767
Link: https://pfocr.wikipathways.org/figures/PMC2825767__F1.html
Set type: pathway
Association: protein-pathway associations extracted from figures in published literature
Measurement: association by literature curation

Genes (120):
- SRF (serum response factor)
- ENPP1 (ectonucleotide pyrophosphatase/phosphodiesterase 1)
- GAB1 (GRB2 associated binding protein 1)
- MAP3K14 (mitogen-activated protein kinase kinase kinase 14)
- PRKCQ (protein kinase C theta)
- PTPRF (protein tyrosine phosphatase receptor type F)
- IRS4 (insulin receptor substrate 4)
- SNAP23 (synaptosome associated protein 23)
- FOS (Fos proto-oncogene, AP-1 transcription factor subunit)
- MAPK7 (mitogen-activated protein kinase 7)
- MAPK4 (mitogen-activated protein kinase 4)
- GRB10 (growth factor receptor bound protein 10)
- PPP1CC (protein phosphatase 1 catalytic subunit gamma)
- MAP2K4 (mitogen-activated protein kinase kinase 4)
- KIF3A (kinesin family member 3A)
- MAP3K10 (mitogen-activated protein kinase kinase kinase 10)
- MAPK14 (mitogen-activated protein kinase 14)
- SHC3 (SHC adaptor protein 3)
- MAP3K1 (mitogen-activated protein kinase kinase kinase 1)
- MAP3K12 (mitogen-activated protein kinase kinase kinase 12)
- MAP2K5 (mitogen-activated protein kinase kinase 5)
- MAP3K3 (mitogen-activated protein kinase kinase kinase 3)
- PTPN1 (protein tyrosine phosphatase non-receptor type 1)
- SNAP25 (synaptosome associated protein 25)
- PTEN (phosphatase and tensin homolog)
- STX4 (syntaxin 4)
- CAP1 (cyclase associated actin cytoskeleton regulatory protein 1)
- MAP2K7 (mitogen-activated protein kinase kinase 7)
- RRAD (RRAD, Ras related glycolysis inhibitor and calcium channel regulator)
- PIK3CG (phosphatidylinositol-4,5-bisphosphate 3-kinase catalytic subunit gamma)
- GYG1 (glycogenin 1)
- SHC2 (SHC adaptor protein 2)
- RPS6KA3 (ribosomal protein S6 kinase A3)
- PIK3CB (phosphatidylinositol-4,5-bisphosphate 3-kinase catalytic subunit beta)
- GYS2 (glycogen synthase 2)
- FOXO1 (forkhead box O1)
- INSR (insulin receptor)
- MAPK10 (mitogen-activated protein kinase 10)
- GYS1 (glycogen synthase 1)
- MAP4K3 (mitogen-activated protein kinase kinase kinase kinase 3)
- EHD2 (EH domain containing 2)
- TSC1 (TSC complex subunit 1)
- PRKCI (protein kinase C iota)
- PIK3C3 (phosphatidylinositol 3-kinase catalytic subunit type 3)
- PIK3R2 (phosphoinositide-3-kinase regulatory subunit 2)
- RAB4A (RAB4A, member RAS oncogene family)
- MAP3K8 (mitogen-activated protein kinase kinase kinase 8)
- ARF1 (ARF GTPase 1)
- CRK (CRK proto-oncogene, adaptor protein)
- GRB14 (growth factor receptor bound protein 14)
- MAPK6 (mitogen-activated protein kinase 6)
- MAP3K4 (mitogen-activated protein kinase kinase kinase 4)
- INPPL1 (inositol polyphosphate phosphatase like 1)
- MAP2K3 (mitogen-activated protein kinase kinase 3)
- MAP3K7 (mitogen-activated protein kinase kinase kinase 7)
- EHD1 (EH domain containing 1)
- MAP2K6 (mitogen-activated protein kinase kinase 6)
- MAP3K2 (mitogen-activated protein kinase kinase kinase 2)
- GRB2 (growth factor receptor bound protein 2)
- SOS2 (SOS Ras/Rho guanine nucleotide exchange factor 2)
- MAP4K2 (mitogen-activated protein kinase kinase kinase kinase 2)
- PRKCD (protein kinase C delta)
- STXBP3 (syntaxin binding protein 3)
- MAPK13 (mitogen-activated protein kinase 13)
- ELK1 (ETS transcription factor ELK1)
- PIK3R4 (phosphoinositide-3-kinase regulatory subunit 4)
- TSC2 (TSC complex subunit 2)
- PRKCZ (protein kinase C zeta)
- MAP2K2 (mitogen-activated protein kinase kinase 2)
- XBP1 (X-box binding protein 1)
- SGK2 (serum/glucocorticoid regulated kinase 2)
- RPS6KA6 (ribosomal protein S6 kinase A6)
- SOCS3 (suppressor of cytokine signaling 3)
- VAMP2 (vesicle associated membrane protein 2)
- RHOQ (ras homolog family member Q)
- MINK1 (misshapen like kinase 1)
- STXBP2 (syntaxin binding protein 2)
- AKT2 (AKT serine/threonine kinase 2)
- RAC1 (Rac family small GTPase 1)
- PIK3C2A (phosphatidylinositol-4-phosphate 3-kinase catalytic subunit type 2 alpha)
- CBL (Cbl proto-oncogene)
- TRIB3 (tribbles pseudokinase 3)
- MAPK3 (mitogen-activated protein kinase 3)
- LIPE (lipase E, hormone sensitive type)
- MAPK12 (mitogen-activated protein kinase 12)
- TBC1D4 (TBC1 domain family member 4)
- PRKCH (protein kinase C eta)
- MAP2K1 (mitogen-activated protein kinase kinase 1)
- RAC2 (Rac family small GTPase 2)
- PDPK1 (3-phosphoinositide dependent protein kinase 1)
- IKBKB (inhibitor of nuclear factor kappa B kinase subunit beta)
- IRS2 (insulin receptor substrate 2)
- STXBP4 (syntaxin binding protein 4)
- MAPK11 (mitogen-activated protein kinase 11)
- MAP3K13 (mitogen-activated protein kinase kinase kinase 13)
- PIK3CA (phosphatidylinositol-4,5-bisphosphate 3-kinase catalytic subunit alpha)
- RHEB (Ras homolog, mTORC1 binding)
- PRKAA2 (protein kinase AMP-activated catalytic subunit alpha 2)
- MAPK9 (mitogen-activated protein kinase 9)
- GSK3B (glycogen synthase kinase 3 beta)
- STXBP1 (syntaxin binding protein 1)
- PRKCA (protein kinase C alpha)
- RPS6KB1 (ribosomal protein S6 kinase B1)
- MAP4K1 (mitogen-activated protein kinase kinase kinase kinase 1)
- MAP3K5 (mitogen-activated protein kinase kinase kinase 5)
- MAP3K6 (mitogen-activated protein kinase kinase kinase 6)
- SH2B2 (SH2B adaptor protein 2)
- MAP3K11 (mitogen-activated protein kinase kinase kinase 11)
- RPS6KB2 (ribosomal protein S6 kinase B2)
- RHOJ (ras homolog family member J)
- SOST (sclerostin)
- MAPK1 (mitogen-activated protein kinase 1)
- JUN (Jun proto-oncogene, AP-1 transcription factor subunit)
- SLC2A4 (solute carrier family 2 member 4)
- MAP3K9 (mitogen-activated protein kinase kinase kinase 9)
- FLOT2 (flotillin 2)
- FLOT1 (flotillin 1)
- PIK3C2G (phosphatidylinositol-4-phosphate 3-kinase catalytic subunit type 2 gamma)
- PTPN11 (protein tyrosine phosphatase non-receptor type 11)
- MAP4K4 (mitogen-activated protein kinase kinase kinase kinase 4)
